ICD10:I458
Homo sapiens, DISEASES (Jensen lab), knowledge channel; confidence from 1 to 5

Genes annotated directly: confidence 5, MedlinePlus | confidence 4, UniProtKB-KW (12):
AKAP9, CALM1, CALM2, CAV3, KCNE1, KCNH2, KCNJ2, KCNJ5, KCNQ1, SCN4B, SCN5A, SNTA1

Genes annotated directly: confidence 4, UniProtKB-KW (4):
KCNE2, CALM3, ANK2, CACNA1C
